Organism: Homo sapiens
Source: ChEA3 tissue library, lung
Content: genes co-expressed with the factor in samples of this tissue

Co-expressed genes (300):
SCAF1, NCOR2, CIC, PCNX3, EP400, ATN1, SETD1B, CNOT3, ATXN2L, BCL9L, TNRC18, RAI1, ZNF865, HCFC1, CAPN15, SEC16A, FBXL19, PRRC2B, CDC42BPB, HNRNPUL2-BSCL2, FBRS, KMT2B, SCRIB, AGRN, KMT2D,
SRCAP, CNOT12, FBRSL1, SYMPK, CEP170B, INTS1, SETD1A, BAHCC1, RNF44, MEGF8, RAB11FIP3, ARHGAP35, ANAPC2, WIZ, LAMA5, RABL6, SIPA1L3, PHRF1, MED25, SAMD4B, REPIN1, LARP1, ACTN4, BAG6, GLIS2,
MTA1, PLCB3, SLC38A10, SUPT6H, REXO1, ATXN7L3, PRRC2A, IQSEC2, LRP5, CIZ1, LTBP3, PLEC, SF1, ANKRD52, TSC2, SOX12, TRRAP, TMEM184B, AP3D1, POM121, PIEZO1, ZNF512B, SLC2A4RG, TMEM94, NHSL3,
ZNF598, MLLT1, ZMIZ2, MBD6, KDM5C, VAV2, CRAMP1, GCN1, ZNF768, ARHGDIA, ACIN1, PPP1R26, CHERP, MAP3K11, DLG5, MARK2, LMTK3, SACK1H, UPF1, KLC2, PLXNB2, CPSF1, U2AF2, SBF1, EIF4G1,
NUMA1, CENPB, TAOK2, INF2, PAK4, CHD3, TTYH3, AP2A1, TAF4, CREBBP, EPB41L1, CUEDC1, ZNF316, ZNF592, LASP1, HNRNPL, SREBF2, UBALD1, TRAF7, MGRN1, TBC1D10B, NLGN2, NELFB, ZNF609, FOXK2,
MGAT4B, KHSRP, ZBTB7B, DLST, DMPK, NACC1, GNB2, PTMS, PPP6R1, HNRNPUL1, AGAP1, TBC1D9B, BCL9, CPSF7, ULK1, FSCN2, BTBD2, ABR, STRN4, PRPF8, DAG1, ZC3H18, SLC26A1, GANAB, ZC3H7B,
UBQLN4, RERE, GIPC1, TOR4A, MYO18A, RAVER1, DAGLA, ZNF787, CCAR2, EPS8L2, PELP1, SLC4A2, CDC42BPG, PACS1, RAB35, FUS, ZFP41, NR2F6, BRPF3, PRAG1, CANT1, MAZ, PANX2, PHF2, ZDHHC8,
RP11-958N24.1, ERF, FOXP4, TMEM250, DOT1L, HIRA, HSPG2, PTPN23, DVL1, ESRRA, ATP2A2, CTDNEP1, ZC3H4, SMARCD1, PRKACA, SH2B1, MPRIP, PTBP1, GJD3, MEN1, EHBP1L1, TNK2, AKT1S1, POM121C, ARHGAP39,
ARID1A, RNF40, LSM14B, HDAC7, UBTF, GSK3A, MAML1, PKD1, PCGF2, SNRNP200, ZBTB12, CLUH, ZNF777, CABIN1, FAM168A, RPTOR, PPP1R16A, AXIN1, ANO8, SRRM2, PTPRF, JUP, ZNF205, INPPL1, NIBAN2,
YWHAG, BRD4, GNA11, G6PD, PIK3R2, HUWE1, ZNF444, DAB2IP, TPCN1, EPN1, MNT, CELSR1, IGF1R, WNT7B, SH3GLB2, SPINDOC, RAB15, PKD1P1, GIGYF1, EPN2, MYO1C, CLCN7, MINK1, CAPN1, PRMT2IP,
DVL3, GIT1, CARM1, RP11-1212A22.1, SSH3, MAP3K10, ZNF282, EVPL, MICALL1, ANKS6, MAST2, INHBB, SIX5, BLTP2, KLF16, RCC2, CTNND1, RBM10, PATL1, TENT4A, USF2, GSE1, PTPA, HNRNPUL2, MYH9,
CASKIN2, SUPT5H, SORBS3, PLEKHA6, POLRMT, BCAN, PPP1R12C, PRPF19, FAAP100, KIFC2, ILF3, NEURL4, LMTK2, VPS37C, PLXNA1, EXOC3, SBNO2, CDC42EP1, TELO2, PATZ1, ARHGEF17, RXRA, PABPC4, PRR22, MEX3D

Transcription factor: PRR12 (proline rich 12)
